# Motor Cortex-cluster-VIP+ IGDCC3+ Layer 3-5 GABAergic Neuron

Organism: Homo sapiens
Source: Enrichr library Azimuth 2023
Set type: marker genes of a cell type
Resource: https://azimuth.hubmapconsortium.org/

Genes (9):
- SLC22A3 (solute carrier family 22 member 3)
- NECAB1 (N-terminal EF-hand calcium binding protein 1)
- ANKS1B (ankyrin repeat and sterile alpha motif domain containing 1B)
- GRIA1 (glutamate ionotropic receptor AMPA type subunit 1)
- PTPRD (protein tyrosine phosphatase receptor type D)
- VIP (vasoactive intestinal peptide)
- IQGAP2 (IQ motif containing GTPase activating protein 2)
- IGDCC3 (immunoglobulin superfamily DCC subclass member 3)
- TAC3 (tachykinin precursor 3)
